hermaphrodite distal tip cell(WBbt:0006863)
Caenorhabditis elegans, WormEnrichr library Anatomic Associations WormBase 2018

Set type: genes associated with an anatomical structure

Genes (119):
aak-2, agr-1, air-1, alg-1, ant-1.1, ari-1.1, B0507.1, baz-2, blmp-1, cacn-1, cca-1, cdh-4, ced-10, ced-5, cgef-1, chn-1, cki-1, coh-1, crml-1, csk-1, cye-1, daf-1, daf-12, daf-15, daf-3,
daf-5, daf-8, dgn-1, din-1, dre-1, dsh-2, ect-2, egl-36, egrh-1, elt-3, ephx-1, ergi-2, evl-20, exc-9, F08D12.7, F08G12.1, fax-1, fli-1, gem-1, gly-18, gpa-15, him-4, hlh-12, hlh-2, hst-2,
inx-19, K10C3.4, kcc-1, kcc-2, lag-2, let-60, lin-13, lin-25, lnkn-1, lrk-1, lsm-6, madf-11, mboa-7, mett-10, mig-2, mig-22, mig-5, mig-6, mir-241, mtm-1, nab-1, nid-1, ost-1, otub-1, pak-1,
pat-2, pat-4, pcm-1, pha-4, pink-1, pix-1, ppk-1, pxf-1, R02E4.1, rack-1, rnf-121, rpm-1, sel-10, set-2, seu-1, sex-1, smo-1, smp-1, snr-5, sqv-7, src-1, sys-1, tag-77, tat-3, tbc-3,
ten-1, trak-1, ubq-2, unc-40, unc-5, unc-50, unc-53, unc-59, unc-61, unc-64, unc-73, unc-80, vab-3, wdr-5.1, wrk-1, wrt-3, xnp-1, zfp-2, ztf-16
